RAB32
Homo sapiens, miEAA, miRTarBase mature

microRNAs (117):
hsa-miR-3120-3p hsa-miR-548ap-5p hsa-miR-1236-5p hsa-miR-369-3p hsa-miR-548c-5p hsa-miR-3135b hsa-miR-4795-5p hsa-miR-5586-3p hsa-miR-548y hsa-miR-4436a hsa-miR-759 hsa-miR-6516-3p hsa-miR-3919 hsa-miR-548ad-5p hsa-miR-1228-3p hsa-miR-193a-3p hsa-miR-4747-5p hsa-miR-548k hsa-miR-548ar-5p hsa-miR-653-3p hsa-miR-539-5p hsa-miR-548ak hsa-miR-6809-5p hsa-miR-122b-3p hsa-miR-6124
hsa-miR-3187-3p hsa-miR-573 hsa-miR-302f hsa-miR-4261 hsa-miR-374b-5p hsa-miR-4657 hsa-miR-3616-5p hsa-miR-4496 hsa-miR-548w hsa-miR-4648 hsa-miR-4306 hsa-miR-7847-3p hsa-miR-4764-5p hsa-miR-3914 hsa-miR-339-5p hsa-miR-6778-5p hsa-miR-548ay-5p hsa-miR-4680-5p hsa-miR-185-5p hsa-miR-4765 hsa-miR-3190-5p hsa-miR-5192 hsa-miR-4644 hsa-miR-4531 hsa-miR-4769-5p
hsa-miR-7849-3p hsa-miR-506-5p hsa-miR-8083 hsa-miR-4433b-5p hsa-miR-4646-3p hsa-miR-6882-3p hsa-miR-4756-3p hsa-miR-873-5p hsa-miR-4275 hsa-miR-7-5p hsa-miR-4654 hsa-miR-1233-5p hsa-miR-548am-5p hsa-miR-1265 hsa-miR-548aq-5p hsa-miR-21-3p hsa-miR-3125 hsa-miR-6859-5p hsa-miR-374a-5p hsa-miR-8054 hsa-miR-559 hsa-miR-545-3p hsa-miR-181c-3p hsa-miR-4742-5p hsa-miR-548bb-5p
hsa-miR-4272 hsa-miR-342-3p hsa-miR-548av-5p hsa-miR-548as-5p hsa-miR-548i hsa-miR-299-3p hsa-miR-548ae-5p hsa-miR-548h-5p hsa-miR-5692b hsa-miR-5692c hsa-miR-5000-3p hsa-miR-548j-5p hsa-miR-1287-5p hsa-miR-548a-5p hsa-miR-3605-5p hsa-miR-4491 hsa-miR-764 hsa-miR-1285-5p hsa-miR-4529-5p hsa-miR-3916 hsa-miR-548au-5p hsa-miR-193b-3p hsa-miR-4432 hsa-miR-3977 hsa-miR-548l
hsa-miR-548d-5p hsa-miR-1227-3p hsa-miR-583 hsa-miR-6512-5p hsa-miR-552-3p hsa-miR-5196-5p hsa-miR-3622b-5p hsa-miR-124-3p hsa-miR-548ab hsa-miR-2116-3p hsa-miR-548o-5p hsa-miR-3064-3p hsa-miR-548an hsa-miR-548b-5p hsa-miR-26b-5p hsa-miR-548p hsa-miR-6847-3p
